Organism: Rattus norvegicus
Source: Gene Ontology annotations
Aspect: molecular function
Evidence codes: IDA direct assay

Genes annotated directly (2):
- Aqp9 (aquaporin 9): enables, IDA PMID:9733774
- Slc28a1 (solute carrier family 28 member 1): enables, IDA PMID:8027026

Further genes annotated to more specific terms (5):
Slc28a2 Slc28a3 Slc29a1 Slc29a2 Slc29a3

GO term: pyrimidine nucleobase transmembrane transporter activity
Enables the transfer of pyrimidine nucleobases, one of the two classes of nitrogen-containing ring compounds found in DNA and RNA, from one side of a membrane to the other.
Identifier: GO:0005350
Synonyms: pyrimidine base transmembrane transporter activity
Parent terms: is a nucleobase transmembrane transporter activity
Child terms with annotated genes: uracil transmembrane transporter activity (3); pyrimidine- and adenosine-specific:sodium symporter activity (4)
